Cell type: CD8+ cytotoxic T killer cell, Lymphoid tissue
Species: Mus musculus
Database: CellMarker 2.0
Cell Ontology: CL:0000794
Tissue: Lymphoid tissue
Condition: normal

Marker genes (3):
- Cd3e (CD3 antigen, epsilon polypeptide): reported as CD3; company (PMID )
- CD8: company (PMID )
- Ptprc (protein tyrosine phosphatase receptor type C): company (PMID )
